# 19015728

Organism: Homo sapiens
Source: miEAA, miRBase Pubmed precursor

microRNAs (3):
hsa-let-7a-2, hsa-mir-2113, hsa-mir-224
